GO term: respiratory chain complex III
Species: Xenopus laevis
Database: Gene Ontology annotations
Description: A protein complex that transfers electrons from ubiquinol to cytochrome c and translocates two protons across a membrane. The complex contains a core structure of three catalytic subunits: cytochrome b, the Rieske iron sulfur protein (ISP), and cytochrome c1, which are arranged in an integral membrane-bound dimeric complex; additional subunits are present, and vary among different species.
Identifier: GO:0045275
Synonyms: complex III; cytochrome bc(1) complex; cytochrome bc1 complex; ubiquinol-cytochrome c oxidoreductase complex; ubiquinol-cytochrome-c reductase complex
Parent terms: is a cytochrome complex; is a respiratory chain complex; is a transmembrane transporter complex; is a oxidoreductase complex
Aspect: cellular component
Evidence codes: IEA electronic annotation

Genes annotated directly: part of, IEA (12):
uqcrh.L uqcrc1.L uqcrfs1.L uqcrc2.L uqcrb.L cyc1.S uqcrh.S uqcrb.S uqcr10.S uqcrq.S uqcrc2.S cyc1.L
